# Calu-3

Organism: Homo sapiens
Source: Harmonizome dataset GDSC Cell Line Gene Expression Profiles
Set type: cell line
Association: gene-cell line associations by differential expression of gene across cell lines
Measurement: gene expression by microarray

High expression (126):
CSN3 CFTR VPS41 PMEPA1 RANBP17 STARD3 WIPF2 ATP2C1 CASC3 MED24 GSDMB KRT23 PSMD3 KRT8P12 NPC1L1 CDC6 SMARCE1 GABRP MON1B LIF ODAM GRB7 MACF1 RARA RXRB
MED1 PDGFB CLMN PGAP3 ANXA11 ONECUT2 FEM1C PRSS22 CXCL5 ARL14 SKIL TNFRSF11A SPOCK2 NECTIN3 HIP1R SERPINA3 B3GALT5 DDX52 HS3ST1 PPP2R3A MAOB FNDC3B RASA1 CCDC6 ERBB2
GGNBP2 MAP3K13 TCN1 TMCC1 CKLF ITGB8 SERPINA4 PSMB3 TADA2A RPN1 KIF13B E2F3 EREG TESC SPINK1 GTF2H4 CYP2C18 HNF1B GFUS PACSIN2 CYP24A1 VASP RYK CLDN10 GSPT2
CHST3 RAB11FIP1 SLC33A1 CTSE ACACA KCNS1 PFKFB3 VPS37B KCNJ15 CARMIL1 PAH CHST4 MYOM1 CST6 PLPBP ATR NOC4L IQCK EZR BCL2L1 SERPINA1 RASAL1 ACTL6A DCUN1D1 TCAP
CDR2 ASCC1 PLEKHB1 LINC00312 LAMC2 LSR SLC1A1 LARP4B RUVBL1 MAK16 ABHD2 OLFM4 ANKLE2 CMTM6 PYCR3 SLC25A23 SUSD6 LEPROT LMCD1 BCL10 UBFD1 SRCAP ALDH1A2 ACP6 FGFR4
PTPRK

Low expression (226):
ZNF79, ADARB1, FMO2, HSPA12A, IGHG1, COL13A1, CDC16, SERPINB10, NXT1, DCAF10, GRHPR, ATP2B4, KIAA0087, HOXC4, PIPOX, SIRT4, HERC2, VPS39, NDUFAF1, AIM2, CEACAM3, SLAMF8, RBM26, SERF2, MRPL34,
PEX12, UPF3A, ITGAE, TUBGCP3, CRNKL1, SLC6A4, POLR3F, MFAP1, SLC27A5, SALL1, RMDN3, TUBGCP4, EDA2R, UBE3A, FBXO2, SNED1, FOXD3, SEC23B, TRRAP, CUL4A, RASA3, IFNA10, NOP10, GVINP1, WDR47,
CBR3, STMN3, ELP1, FLI1, AQR, VCAM1, PRDM10, TAF2, TMOD1, RHAG, ZNF200, GSK3A, CD70, SUGP2, ZKSCAN5, MS4A1, FAM120C, SNRPB2, PCID2, TGFBR1, GLRA1, DCAKD, GOLGA1, GTPBP3, DLEU2,
TRPC3, SDHA, TRIM48, LZTS1, ARHGEF7, JAK2, USPL1, MYBPC1, LETMD1, TMEM70, CYP1A2, ELL3, CCDC70, KCNV2, PNLIPRP1, BLK, PDPR, RABGEF1, MAU2, ELAVL4, CEP112, KCNAB2, HYPK, ARID3A, RTF1,
POLR2J, E2F4, MTA2, INSL3, GUF1, PMPCA, CFAP70, CPA4, TEX14, PRPF39, MYCBP2, MRPS28, GAS1, TGDS, OLFML1, TAS2R14, DCUN1D2, CISH, FAN1, XPA, ZNF106, CALML5, FBXO42, IQCC, KLRD1,
KYAT1, NSMAF, NPTX2, MAP1A, NIPA2, CAMK2D, DTX2P1-UPK3BP1-PMS2P11, TLK2, PAX3, IPO5, SUPT4H1, TFDP1, FAM90A1, FBXL15, IL12RB1, OPCML, PPM1D, RFC2, PDGFRA, CA10, SEC14L5, JPH2, CDH13, RPS6KB1, BAHCC1,
KIT, SLC25A51, SCN2B, RPL35, OPHN1, RPL7A, SLIT1, ELAC2, RPL30, UTS2, ZBTB5, CDH10, CADM1, PDAP1, RIC3, KCNC3, PLD2, ERC1, TMCC2, MAGEA4, ANGPT4, LTN1, EIF3J, GRPR, SPG11,
JAK3, CSTA, DLAT, BAHD1, MYH15, CTSW, MUSK, TRMT9B, SORBS1, POLR3C, RPAIN, IL12A, CHRD, EPOR, CRLF3, ARHGDIG, TLR4, DHPS, BMP10, COMMD1, PRPF4, KRT33B, KIR3DX1, ZNF337, EIF4H,
PMPCB, GLE1, LRRC17, LINC00339, SCUBE2, ADAM29, GSTA4, FASTKD5, ATP6V1H, EIF2AK2, CHUK, PLEKHF1, POLR2J2, FUT5, KCNE1, DBP, LCMT2, SSTR4, CLEC1A, METTL3, PPFIA4, MAPKBP1, TREH, MMRN2, TAS2R16,
CLCA2
